# SOX9 (SRY-box transcription factor 9)

Organism: Homo sapiens
Source: ChEA3 tissue library, retina
Content: genes co-expressed with the factor in samples of this tissue

Co-expressed genes (300):
ARNT2, PIP5K1C, TSPAN6, CD276, CIC, MYRF, DVL3, ABR, SLC19A1, ABCA2, MAGED1, LIPE, ZBED3, TMEM255A, PIK3R2, PRDM16, SPG21, AKT2, GSX2, TMEM151A, SOSTDC1, TPRN, CCDC97, TUBB4A, SERPINF2,
ERF, ABHD4, NHERF1, TMEM98, CBX3P7, GPR143, SPNS3, SLC5A6, IL17RD, PLXNB1, PLXNB3, CYP27A1, PSKH1, TYR, SFRP5, BAIAP2, PHETA2, MFRP, DUSP4, CLDN19, PAK4, NFIX, AC011043.1, SLC45A2, ALG12,
DHCR7, TMEM164, UNC13D, TMEM184B, CRISPLD1, CDKN1C, ATP13A1, TBC1D10B, IDH2, SUFU, FADS2, SULT1A2, SLC4A2, BMF, SPNS2, NFE2L3P1, ZDHHC9, LGALS3BP, MPDU1, SHISA5, DHRSX, COMMD6, SLC35D3, TM7SF2, BAIAP2L2,
DAAM2, ITGB4, ACTMAP, ARAF, ATP5PBP5, LRRN2, TMEM191B, KLHL22, BTC, GDF1, PTK2B, TBC1D13, CERS1, SEMA4A, PAK6, SLC7A8, PLCD1, LRCOL1, SNRPGP3, AC093787.1, RP11-3K24.1, FLRT3, APLP1, VGLL4, MT-CO1,
CDO1, PRSS33, LDHAL6EP, ACY1, TCEA1P3, NAGLU, MTSS2, IL17RE, PYGM, DIPK1A, YIPF3, DELE1, FGFRL1, HAND2, PDPN, FAM234A, LRRC75B, GULP1, SLC13A3, CRB3, ACOX2, CABCOCO1, PLTP, HLA-U, VPS18,
SCARB1, ZDHHC1, RUSF1, SOX10, STX8P1, SLC2A1, TSPAN10, C22orf31, FUZ, ZSWIM5P2, TBC1D14, TMEM88, IVD, MYBPH, ZNF511-PRAP1, CDK18, NTNG1, MAN2A1, CLIC3, HACL2, DNAJC4, NECTIN2, ABCD1, PDK2, SYTL3,
SIRT2, SLC9A8, SHBG, OR51E2, TMEM191A, PTH, RMI1, RPRM, COQ8B, ARMC8P1, PBX3, GSTT2B, TTLL4, ST3GAL4, LMF1, AGPAT1, PI4K2A, ASPG, PTOV1, CYTL1, LHFPL6, XXBAC-BPG181B23.6, TRIM47, HIGD2A, GYS1,
PMEL, KLK11, TNFRSF14, CPZ, GSTK1, RNF167, OCA2, RPL37P15, GYG2, CSPG5, TMEM51, AC007325.2, SMARCE1P5, MED24, MMP15, MMS19, ITPKB, TMEM109, NANOS1, ARHGAP1, CDH3, SLC29A4, ASB12, ALDH3B1, NKIRAS2,
EFHC2, GNG5, NCOR2, TMEM205, SLC24A5, SMO, FCGRT, IGFALS, RP11-326A19.5, RENBP, PLXNB2, MITF, TRPC4, TMEM139, PITPNA, TATDN2, PRMT6, EPB41L4B, LRRC20, RFTN1, EEIG1, COL8A2, BCR, CD79B, TOM1,
TUBA8, CA9, SLC16A8, TMEM125, SREBF2, KCNQ4, HLA-K, CSTB, H1-9P, ENTPD8, CARNS1, PLD5, BMP6, LRRC41, IFTAP, RAB38, ZFYVE1, INPP5K, CYP2W1, AC090505.5, NAGA, SAMM50, UBE2CP2, H6PD, CYB5R2,
DUSP16, GAS2L1P1, NXN, SEMA4G, CSNK1E, SMIM1, MAB21L2, SLC35E4, SLC16A14, MEST, FGF16, FAM178B, DGCR2, CTC-435M10.3, PCDHGA3, SCAMP4, CDHR5, MEIS3P2, MPND, CTD-2583A14.11, EEF1DP1, SPNS1, KLHDC10, DOK4, GPR78,
RP11-311P8.2, FOLR1, TSC22D4, LPCAT3, EMILIN3, UPK3A, TBL1X, AAR2, DENND1C, STIM1, ARHGEF3, CLCN2, TGFB1, ABCB9, BET1L, TMEM235, PLEKHG6, FGD1, CLIC6, EPHX3, PCDH17, TMEM64, SNTA1, SCAMP2, SLC2A12
